Organism: Homo sapiens
Source: miEAA, miRWalk GO mature

microRNAs (38):
hsa-miR-16-5p, hsa-miR-199a-3p, hsa-miR-425-3p, hsa-miR-106b-5p, hsa-miR-1-3p, hsa-miR-215-5p, hsa-miR-183-5p, hsa-miR-199a-5p, hsa-miR-122-5p, hsa-miR-31-5p, hsa-miR-124-3p, hsa-miR-331-3p, hsa-miR-19a-3p, hsa-miR-21-5p, hsa-miR-34a-5p, hsa-miR-212-3p, hsa-miR-101-3p, hsa-miR-18a-3p, hsa-miR-195-5p, hsa-miR-93-5p, hsa-miR-615-3p, hsa-miR-221-3p, hsa-miR-155-5p, hsa-miR-324-3p, hsa-miR-196b-5p,
hsa-miR-802, hsa-miR-15a-5p, hsa-miR-17-5p, hsa-miR-193b-3p, hsa-miR-23b-3p, hsa-miR-148b-3p, hsa-miR-769-3p, hsa-miR-484, hsa-miR-877-3p, hsa-miR-92a-3p, hsa-miR-324-5p, hsa-miR-192-5p, hsa-miR-26a-5p

microRNA set: GO0000400 four way junction dna binding
